Reflex, Biceps, Decreased
Homo sapiens, DisGeNET, curated associations

UMLS: C0751475
Class: Finding

Associated genes (5):
- ABAT (4-aminobutyrate aminotransferase): score 0.30; CTD; 1 papers
- CHRNB2 (cholinergic receptor nicotinic beta 2 subunit): score 0.30; CTD; 1 papers
- PMP22 (peripheral myelin protein 22): score 0.30; CTD; 1 papers
- ATXN7 (ataxin 7): score 0.30; CTD; 1 papers
- TTPA (alpha tocopherol transfer protein): score 0.30; CTD; 1 papers
